Transcription factor: AT1G22810
Species: Arabidopsis thaliana
Database: AGRIS AtRegNet

Confirmed direct targets, PMID 25533953 (1):
- VND7 (vascular related NAC-domain protein 7)
